# Disc Disorder

Organism: Homo sapiens
Source: Harmonizome dataset DisGeNET Gene-Disease Associations
Set type: disease
Association: gene-disease associations curated from genetic association studies
Measurement: genetic association by data aggregation from genome-wide association and other genetic association studies

Genes (12):
APOE BMP7 CILP COL9A3 COMT CXCL8 IL6 NFAT5 NGF TNF TRPC3 VDR

Link: https://www.disgenet.org/browser/0/1/0/C0012619
